Relations of Homo sapiens SCOC in curated interaction databases, through Pathway Commons

SCOC interacts with ARL1 (HPRD) [PMID 11303027]; ATG16L1 (IntAct/BioGRID) [PMID 28514442, 33961781]; ATG4B (IntAct) [PMID 22354037]; BFSP2 (IntAct/BioGRID) [PMID 28514442, 32296183, 33961781]; BLOC1S2 (IntAct/BioGRID) [PMID 28514442, 33961781]; C21orf91 (IntAct/BioGRID) [PMID 28514442, 32296183, 33961781]; CASP8AP2 (IntAct/BioGRID) [PMID 28514442, 33961781]; CCHCR1 (IntAct/BioGRID) [PMID 28514442, 33961781]; CLUAP1 (BioGRID) [PMID 29615496]; CROCC (IntAct/BioGRID) [PMID 28514442]; CUL3 (BioGRID) [PMID 35563538]; DACH1 (IntAct/BioGRID) [PMID 28514442, 33961781]; DDIT4L (IntAct/BioGRID) [PMID 32296183]; DOK5 (IntAct/BioGRID) [PMID 25814554]; EBAG9 (BioGRID) [PMID 34079125]; EPB41L3 (IntAct/BioGRID) [PMID 24366813]; ESR1 (IntAct/BioGRID) [PMID 31527615]; ETS1 (IntAct) [PMID 20195357]; FEZ1 (IntAct/BioGRID/HPRD) [PMID 16484223, 22354037, 28514442, 33961781]; FEZ2 (IntAct/BioGRID) [PMID 16484223, 28514442, 32296183, 33961781]; FGFR4 (IntAct/BioGRID) [PMID 35384245]; GCC1 (IntAct/BioGRID) [PMID 28514442, 33961781]; H2BC21 (BioGRID) [PMID 35271311]; HEATR5A (IntAct/BioGRID) [PMID 28514442, 33961781]; HMGA1 (BioGRID) [PMID 35271311].
SCOC interacts with HNRNPH1 (BioGRID) [PMID 26344197]; IQCJ-SCHIP1 (BioGRID) [PMID 20195357, 28514442, 32296183, 33961781]; ITSN1 (BioGRID) [PMID 22558309]; KIFC3 (IntAct/BioGRID) [PMID 32296183]; KRT40 (IntAct/BioGRID) [PMID 25416956]; LUZP1 (IntAct/BioGRID) [PMID 28514442, 33961781]; MAP1LC3B (IntAct) [PMID 22354037]; MAPK8 (BioGRID) [PMID 21988832]; MAPRE1 (BioGRID) [PMID 35271311]; MYC (BioGRID) [PMID 35013218]; NRBF2 (IntAct/BioGRID) [PMID 28514442, 33961781]; NUMA1 (IntAct/BioGRID) [PMID 28514442, 33961781, 35271311]; PAWR (IntAct/BioGRID) [PMID 28514442, 33961781]; PSMC5 (BioGRID) [PMID 28292943]; RBBP8 (IntAct/BioGRID) [PMID 28514442, 33961781]; RPS6KA4 (BioGRID) [PMID 35271311]; SASS6 (IntAct/BioGRID) [PMID 28514442, 33961781]; SCHIP1 (IntAct/BioGRID) [PMID 20195357, 28514442, 32296183, 33961781]; SIKE1 (IntAct/BioGRID) [PMID 32296183]; SNAPIN (IntAct/BioGRID) [PMID 28514442, 33961781]; SSNA1 (IntAct/BioGRID) [PMID 28514442]; TBC1D30 (IntAct/BioGRID) [PMID 28514442, 33961781]; TCF4 (IntAct/BioGRID) [PMID 25416956]; TGOLN2 (IntAct) [PMID 22354037]; TRAPPC6A (IntAct/BioGRID) [PMID 32296183].
SCOC interacts with TRMT112 (BioGRID) [PMID 26344197]; ZRANB1 (BioGRID) [PMID 35944360].